microRNA set: FYCO1
Species: Homo sapiens
Database: miEAA, miRTarBase mature

microRNAs (42):
hsa-miR-106b-5p, hsa-miR-1252-3p, hsa-miR-1253, hsa-miR-130b-3p, hsa-miR-142-3p, hsa-miR-17-5p, hsa-miR-19a-5p, hsa-miR-19b-1-5p, hsa-miR-19b-2-5p, hsa-miR-19b-3p, hsa-miR-203a-3p, hsa-miR-2052, hsa-miR-20a-5p, hsa-miR-20b-5p, hsa-miR-212-5p, hsa-miR-218-5p, hsa-miR-30a-5p, hsa-miR-30b-5p, hsa-miR-30c-5p, hsa-miR-30d-5p, hsa-miR-30e-5p, hsa-miR-3160-5p, hsa-miR-3189-3p, hsa-miR-340-3p, hsa-miR-373-3p,
hsa-miR-378a-5p, hsa-miR-4511, hsa-miR-4803, hsa-miR-484, hsa-miR-494-3p, hsa-miR-502-5p, hsa-miR-519d-3p, hsa-miR-578, hsa-miR-595, hsa-miR-6077, hsa-miR-6079, hsa-miR-615-3p, hsa-miR-6770-5p, hsa-miR-6827-3p, hsa-miR-7-5p, hsa-miR-92a-3p, hsa-miR-93-5p
